lateral wall of outer hair cell
Gallus gallus, Gene Ontology annotations

The lateral wall of an outer hair cell (OHC) is a unique trilaminate composite consisting of the plasma membrane, an underlying cytoskeletal network containing an actin-spectrin cortical lattice, and an adjacent system of circumferential lamellar organelles known as the subsurface cisternae.

Identifier: GO:0120249
Synonyms: outer hair cell lateral wall
Parent terms: is a lateral part of cell
Aspect: cellular component
Evidence codes: IEA electronic annotation

Genes annotated directly (1):
- SLC26A5 (solute carrier family 26 member 5): located in, IEA
